G protein-coupled bile acid receptor (GPBAR)
Homo sapiens, HGNC gene groups

The G protein-coupled bile acid receptor 1 (GPBAR1) also known G-protein coupled receptor 19 (GPCR19), membrane-type receptor for bile acids (M-BAR) or TGR5, is a protein that in humans is encoded by the GPBAR1 gene.

Identifier: HGNC group 933
Parent terms: subgroup of G protein-coupled receptors, Class A rhodopsin-like

Members (1):
- GPBAR1 (G protein-coupled bile acid receptor 1)
